Organism: Homo sapiens
Source: HGNC gene groups

Members (3):
- AMIGO3
- AMIGO2
- AMIGO1

Gene group: Adhesion molecule with Ig like domain family (AMIGO)
The AMIGOs form a novel family of genes coding for type I transmembrane proteins which contain a signal sequence for secretion and a transmembrane domain. The deduced extracellular parts of the AMIGOs contain six leucine-rich repeats (LRRs) flanked by cysteine-rich LRR NH2- and COOH-terminal domains and by one immunoglobulin domain close to the transmembrane region. A homophilic and heterophilic binding mechanism is shown between the members of the AMIGO family. References: PMID:12629050.
Identifier: HGNC group 3655
